Organism: Rattus norvegicus
Source: Gene Ontology annotations
Aspect: biological process
Evidence codes: ISO sequence orthology; ISS sequence or structural similarity

Genes annotated directly (1):
- Rsad2 (radical S-adenosyl methionine domain containing 2): involved in, ISS; ISO

Genes annotated directly: acts upstream of or within, ISO (5):
Nkx2-3 Armc5 Pax1 Braf Satb1

Further genes annotated to more specific terms (54):
Ascl2, Atp7a, Batf, Bcl3, Cracr2a, Ctsl, Entpd7, Foxp1, Foxp3, Fut7, Gata3, Gpr183, Hmgb1, Icos, Icoslg, Ifitm2, Ifitm3, Il10, Il12b, Il18r1, Il21, Il4, Il6, Il6r, Irf4,
Kmt2a, Lef1, Ly9, Men1, Mtor, Myb, Ncor1, Nfkbiz, Otud5, Pdp2, Pik3r1, Pla2g2d, Ptger4, Rc3h1, Rc3h2, Relb, Rora, Rorc, Sema4a, Slamf6, Spn, Stat1, Stat3, Stat4, Stat6,
Tbk1, Tbx21, Tmem98, Tox

GO term: CD4-positive, alpha-beta T cell differentiation
The process in which a relatively unspecialized T cell acquires specialized features of a mature CD4-positive, alpha-beta T cell.
Identifier: GO:0043367
Synonyms: CD4-positive, alpha beta T cell differentiation; CD4-positive, alpha-beta T lymphocyte differentiation; CD4-positive, alpha-beta T-cell differentiation; CD4-positive, alpha-beta T-lymphocyte differentiation
Parent terms: is a CD4-positive, alpha-beta T cell activation; is a alpha-beta T cell differentiation
Child terms with annotated genes: CD4-positive, CD25-positive, alpha-beta regulatory T cell differentiation (5); T-helper cell differentiation (48); CD4-positive, alpha-beta T cell lineage commitment (15)
